Phenotype: resistance to chemicals: increased (pentamidine)
Species: Saccharomyces cerevisiae S288C
Database: Saccharomyces Genome Database phenotype annotations
Parent terms: is a resistance to chemicals: increased

Genes whose perturbation gives this phenotype (2):
- 21S_RRNA (21S ribosomal RNA): reduction of function, homozygous diploid, YEPGE PMID:25151477
- PNT1 (Pnt1p): overexpression, classical genetics PMID:7695273
